Organism: Drosophila melanogaster
Source: Gene Ontology annotations
Aspect: cellular component
Evidence codes: HDA high-throughput direct assay; IBA biological aspect of ancestor; IDA direct assay; IEA electronic annotation; ISS sequence or structural similarity; NAS non-traceable author statement

Genes annotated directly (26):
- kat-60L1 (katanin p60-like 1): located in, IDA PMID:22915107; IDA PMID:33263729
- betaTub97EF (beta-Tubulin at 97EF): is active in, IBA | located in, IEA; ISS PMID:6329853
- Lk6 (Lk6 kinase): located in, IDA PMID:9044051
- klar (klarsicht): located in, IDA PMID:14617811
- Efhc1.1 (EF-hand domain containing 1.1): colocalizes with, IDA PMID:21835885
- Patronin (patronin): located in, IDA PMID:33263729; IEA
- ringer (ringmaker): colocalizes with, IBA
- betaTub65B (beta-Tubulin at 65B): is active in, IBA | located in, IDA PMID:29084803; IEA
- betaTub56D (beta-Tubulin at 56D): is active in, IBA | located in, IDA PMID:10790333; NAS PMID:11514618; IEA
- Spindly (spindly): located in, IDA PMID:17576797
- alphaTub85E (alpha-Tubulin at 85E): is active in, IBA | located in, IDA PMID:2295363; IEA
- Jupiter (jupiter): colocalizes with, HDA PMID:25294944
- sip2 (septin interacting protein 2): colocalizes with, IDA PMID:30726162
- atl (atlastin): colocalizes with, IDA PMID:19341724
- CG2082 (uncharacterized protein): located in, ISS
- gammaTub23C (gamma-Tubulin at 23C): located in, IDA PMID:18798690; IEA
- Eb1 (Eb1): located in, IDA PMID:12213835; IDA PMID:15699215
- polo (polo): located in, IDA PMID:18832073
- nompC (no mechanoreceptor potential C): located in, IDA PMID:33263729
- Tao (Tao): located in, IDA PMID:20647372
- shot (short stop): located in, IDA PMID:15699215
- alphaTub84B (alpha-Tubulin at 84B): is active in, IBA | located in, IDA PMID:29122984; IEA
- betaTub60D (beta-Tubulin at 60D): is active in, IBA | located in, IDA PMID:10790333; IEA
- awd (abnormal wing discs): located in, IDA PMID:2175255
- Klp61F (Kinesin-like protein at 61F): located in, IDA PMID:18678711
- CG11584 (uncharacterized protein): located in, ISS

Genes annotated directly: is active in, IBA (26):
- Klp10A (Kinesin-like protein at 10A)
- Klp31E (Kinesin-like protein at 31E)
- cana (CENP-ana)
- nod (no distributive disjunction)
- CG13251 (uncharacterized protein)
- Klp68D (Kinesin-like protein at 68D)
- Drp1 (Dynamin related protein 1)
- unc-104 (uncoordinated-104)
- cos (costa)
- Klp98A (Kinesin-like protein at 98A)
- Opa1 (Optic atrophy 1)
- shi (shibire)
- Khc (Kinesin heavy chain)
- Klp59D (Kinesin-like protein at 59D)
- pav (pavarotti)
- Klp64D (Kinesin-like protein at 64D)
- Kif3C (Kinesin family member 3C)
- neb (nebbish)
- Khc-73 (Kinesin heavy chain 73)
- sub (subito)
- Klp59C (Kinesin-like protein at 59C)
- Klp54D (Kinesin-like protein at 54D)
- cmet (CENP-meta)
- CG18304 (uncharacterized protein)
- Gas8 (Growth arrest specific protein 8)
- Kif19A (Kinesin family member 19A)

Genes annotated directly: is active in, IBA | located in, IEA (5):
alphaTub84D, CG7794, alphaTub67C, futsch, betaTub85D

Genes annotated directly: located in, IEA (7):
- Atat (alpha-tubulin acetylase)
- msps (mini spindles)
- lky (leaky)
- CG15564 (uncharacterized protein)
- spas (spastin)
- gammaTub37C (gamma-Tubulin at 37C)
- Mink (Mitotic spindle and nuclear protein)

Further genes annotated to more specific terms (62):
Apc Apc2 aurA aurB btv Bug22 CG11125 CG15306 CG16984 CG17118 CG18190 CG2955 CG30177 CG32086 CG32371 CG32591 CG33489 CG33490 CG34107 CG42399 CG42699 CG5539 CG7131 chb CLIP-190
Cp190 DCTN1-p150 dgt6 Dhc64C Dhc98D Efhc1.2 galla-1 Kank Kat60 Kebab kl-2 Klp67A Lis-1 mad2 mars mei-38 Meics Mms19 mora Mst27D ncd nmdyn-D7 pigs pod1 Ran
ReepA rod Sdb spag4 tacc tau Tbcb Tctp Ttc30 tum Zw10 Zwilch

GO term: microtubule
Any of the long, generally straight, hollow tubes of internal diameter 12-15 nm and external diameter 24 nm found in a wide variety of eukaryotic cells; each consists (usually) of 13 protofilaments of polymeric tubulin, staggered in such a manner that the tubulin monomers are arranged in a helical pattern on the microtubular surface, and with the alpha/beta axes of the tubulin subunits parallel to the long axis of the tubule; exist in equilibrium with pool of tubulin monomers and can be rapidly assembled or disassembled in response to physiological stimuli; concerned with force generation, e.g. in the spindle.
Identifier: GO:0005874
Synonyms: microtubuli; microtubulus
Parent terms: is a polymeric cytoskeletal fiber; part of microtubule cytoskeleton
Child terms with annotated genes: spindle microtubule (40); nuclear microtubule (1); cytoplasmic microtubule (48); microtubule end (17)
